# monocyte aggregation

Organism: Rattus norvegicus
Source: Gene Ontology annotations
Aspect: biological process
Evidence codes: IEA electronic annotation; ISO sequence orthology

The adhesion of one monocyte to one or more other monocytes via adhesion molecules.

Genes annotated directly (6):
- Bmp7 (bone morphogenetic protein 7): involved in, IEA; ISO
- Cd44 (CD44 molecule): involved in, ISO
- Cd47 (Cd47 molecule): acts upstream of or within, ISO
- Cfh (complement factor H): acts upstream of or within, ISO
- Il1b (interleukin 1 beta): involved in, ISO
- Thbs1 (thrombospondin 1): acts upstream of or within, ISO

Identifier: GO:0070487
Synonyms: mononuclear phagocyte aggregation
Parent terms: is a leukocyte aggregation
